microRNA set: NONMMUG008869
Species: Mus musculus
Database: miEAA, NPInter mature

microRNAs (2):
- mmu-miR-882
- mmu-miR-185-5p
